Structure: digestive system
Species: Danio rerio
Database: Alliance of Genome Resources curated wild-type expression
Description: Anatomical system that processes ingested substances.
Identifier: ZFA:0000339
Parent terms: is a anatomical system
Child terms with annotated genes: pharynx (1276); gut (2401); liver (2299); gall bladder (52); mouth (80); pancreatic system (512); digestive system duct (24); D cell (10)
Aspect: zebrafish anatomy
Further genes annotated only to more specific terms: 3955

Genes expressed here (125):
- serpinb1l3 (serpin peptidase inhibitor, clade B (ovalbumin), member 1, like 3): (Larval:Day 4, RNA in situ) PMID:36772997; (Larval:Day 5, RNA in situ) PMID:36772997
- mxa (myxovirus (influenza) resistance A): (Adult, RT-PCR) PMID:31348603
- pkz (protein kinase containing Z-DNA binding domains): (Adult, RT-PCR) PMID:15659550
- rnu6-z2: (Adult, RT-PCR)
- mstna (myostatin a): (Adult, RT-PCR) PMID:17289047
- ap1m2 (adaptor related protein complex 1 subunit mu 2): (Adult, RT-PCR) PMID:20652956; (Hatching:Long-pec, RNA in situ) PMID:20652956
- zc3h6 (zinc finger CCCH-type containing 6): (Larval:Day 4, RNA in situ) PMID:29871925
- gatm (glycine amidinotransferase (L-arginine:glycine amidinotransferase)): (Adult, RT-PCR) PMID:20409172
- mphosph10 (M-phase phosphoprotein 10 (U3 small nucleolar ribonucleoprotein)): (Larval:Day 4, RNA in situ) PMID:30773582; (Pharyngula:Prim-5, RNA in situ) PMID:30773582; 3 more
- ela3l (elastase 3 like): (Adult, northern) PMID:16490192
- gal (galanin and GMAP prepropeptide): (Adult, RT-PCR) PMID:22522977
- gpia (glucose-6-phosphate isomerase a): (Larval:Day 5, RNA in situ)
- nlgn2a (neuroligin 2a): (Adult, RT-PCR) PMID:20034102
- cela1.3 (chymotrypsin like elastase family member 1, tandem duplicate 3): (Larval:Day 5, RNA in situ); (Larval:Protruding-mouth, RNA in situ)
- il1b (interleukin 1, beta): (Adult, RT-PCR) PMID:31348603
- pdx1 (pancreatic and duodenal homeobox 1): (Hatching:Long-pec, RNA in situ) PMID:36065184
- tinf2 (TERF1 (TRF1)-interacting nuclear factor 2): (Hatching:Long-pec, RNA in situ) PMID:35667242; (Pharyngula:Prim-5, RNA in situ) PMID:35667242; 1 more
- slc15a1b (solute carrier family 15 member 1b): (Adult, RT-PCR) PMID:22565667
- foxa2 (forkhead box A2): (Pharyngula:Prim-15, RNA in situ) PMID:18776143
- eif4g1b (eukaryotic translation initiation factor 4 gamma, 1b): (Larval:Protruding-mouth, RNA in situ)
- adap2 (ArfGAP with dual PH domains 2): (Adult, RT-PCR) PMID:24711647
- cd164 (CD164 molecule, sialomucin): (Larval:Protruding-mouth, RNA in situ) PMID:22976307; (Pharyngula:Prim-5, RNA in situ) PMID:22976307; 1 more
- amy2al1 (amylase alpha 2A-like 1): (Larval:Day 5, RNA in situ)
- cirbpa (cold inducible RNA binding protein a): (Larval:Protruding-mouth, RNA in situ)
- insb (preproinsulin b): (Adult, RT-PCR) PMID:28380670
- rnu6-z3: (Adult, RT-PCR)
- sod2 (superoxide dismutase 2, mitochondrial): (Adult, RNA in situ) PMID:29208761
- dnmt1 (DNA methyltransferase 1): (Larval:Protruding-mouth, RNA in situ) PMID:16980612
- igf2bp1 (insulin like growth factor 2 mRNA binding protein 1): (Hatching:Long-pec, RNA in situ) PMID:32240777; (Larval:Protruding-mouth, RNA in situ) PMID:32240777; 1 more
- cdkn1ca (cyclin dependent kinase inhibitor 1Ca): (Adult, RT-PCR) PMID:31348603
- fgfrl1b (fibroblast growth factor receptor like 1b): (Adult, RT-PCR) PMID:15652159; (Adult, northern) PMID:15652159
- mdm2 (MDM2 proto-oncogene): (Adult, RT-PCR) PMID:31348603
- wu:fb39a06 (wu:fb39a06): (Larval:Protruding-mouth, RNA in situ)
- txndc12 (thioredoxin domain containing 12 (endoplasmic reticulum)): (Adult, RT-PCR) PMID:30359749
- cdkn2c (cyclin dependent kinase inhibitor 2C): (Adult, RT-PCR) PMID:31348603
- grp (gastrin-releasing peptide): (Adult, RT-PCR) PMID:22565667
- pold1 (polymerase (DNA directed), delta 1, catalytic subunit): (Larval:Protruding-mouth, RNA in situ) PMID:16096653; (Pharyngula:Prim-15, RNA in situ) PMID:16096653; 1 more
- nlgn3b (neuroligin 3b): (Adult, RT-PCR) PMID:20034102
- mstnb (myostatin b): (Adult, RT-PCR) PMID:17289047
- nos2b (nitric oxide synthase 2b, inducible): (Adult, RNA in situ) PMID:29208761
- suv39h1a (SUV39H1 histone lysine methyltransferase a): (Adult, RT-PCR) PMID:16980612
- hhex (hematopoietically expressed homeobox): (Hatching:Long-pec, RNA in situ) PMID:36065184
- tnfa (tumor necrosis factor a (TNF superfamily, member 2)): (Adult, RT-PCR) PMID:31348603; (Adult, RNA in situ) PMID:29208761
- slc6a8 (solute carrier family 6 member 8): (Adult, RT-PCR) PMID:20409172
- pabpc1a (poly(A) binding protein, cytoplasmic 1a): (Larval:Protruding-mouth, RNA in situ); (Larval:Day 5, RNA in situ); 1 more
- gck (glucokinase (hexokinase 4)): (Larval:Day 4, RNA in situ) PMID:36659257
- sod3a (superoxide dismutase 3, extracellular a): (Adult, RT-PCR) PMID:33476796
- glud1a (glutamate dehydrogenase 1a): (Larval:Day 5, RNA in situ)
- creb3l3a (cAMP responsive element binding protein 3 like 3a): (Larval:Day 6, RT-PCR) PMID:27655916
- gspt1l (G1 to S phase transition 1, like): (Pharyngula:Prim-25, RNA in situ) PMID:28285134; (Hatching:Long-pec, RNA in situ) PMID:28285134; 1 more
- gata6 (GATA binding protein 6): (Pharyngula:Prim-15, RNA in situ) PMID:18776143; (Larval:Day 4, RNA in situ) PMID:16980612; 1 more
- shisa10.2 (shisa family member 10, tandem duplicate 2): (Adult, RT-PCR) PMID:31348603
- ttpa (tocopherol (alpha) transfer protein): (Larval:Day 5, immunohistochemistry) PMID:34208660
- ghrl (ghrelin and obestatin prepropeptide): (Adult, RT-PCR) PMID:22565667
- ap1m1 (adaptor related protein complex 1 subunit mu 1): (Adult, RT-PCR) PMID:20652956
- mcc (MCC regulator of WNT signaling pathway): (Larval:Day 5, RNA in situ) PMID:25183869; (Larval:Day 4, RNA in situ) PMID:25183869; 2 more
- fbl (fibrillarin rRNA 2'-O-methyltransferase): (Hatching:Long-pec, RNA in situ) PMID:29477341; (Larval:Protruding-mouth, RNA in situ) PMID:29477341
- ins (preproinsulin): (Adult, RT-PCR) PMID:28380670
- mpeg1.1 (macrophage expressed 1, tandem duplicate 1): (Adult, RNA in situ) PMID:29208761
- cdkn1a (cyclin dependent kinase inhibitor 1A): (Adult, RT-PCR) PMID:31348603
- g6pc1a.1 (glucose-6-phosphatase catalytic subunit 1a, tandem duplicate 1): (Larval:Day 4, RNA in situ) PMID:36659257
- hmgcs1 (3-hydroxy-3-methylglutaryl-CoA synthase 1 (soluble)): (Larval:Day 6, RT-PCR) PMID:27655916
- foxa3 (forkhead box A3): (Larval:Protruding-mouth, RNA in situ) PMID:30139971; (Larval:Protruding-mouth, RNA in situ) PMID:18776143; 5 more
- rhoub (ras homolog family member Ub): (Larval:Protruding-mouth, RNA in situ)
- cobll1a (cordon-bleu WH2 repeat protein like 1a): (Larval:Protruding-mouth, RNA in situ) PMID:38699158
- acd (ACD shelterin complex subunit and telomerase recruitment factor): (Pharyngula:Prim-5, RNA in situ) PMID:35667242; (Larval:Protruding-mouth, RNA in situ) PMID:35667242; 1 more
- slc71a1-1 (solute carrier family 71 member 1-1): (Larval:Day 4, RNA in situ) PMID:36124551; (Hatching:Long-pec, RNA in situ) PMID:36124551
- plin2 (perilipin 2): (Larval:Day 6, RT-PCR) PMID:27655916
- utp3 (UTP3 small subunit processome component): (Pharyngula:Prim-5, RNA in situ) PMID:30773582; (Larval:Protruding-mouth, RNA in situ) PMID:30773582; 3 more
- ddc (dopa decarboxylase): (Adult, RT-PCR) PMID:23940784
- nlgn4xa (neuroligin 4 X-linked a): (Adult, RT-PCR) PMID:20034102
- caspa (caspase a): (Adult, RT-PCR) PMID:31348603
- rplp0 (ribosomal protein, large, P0): (Larval:Day 5, RNA in situ)
- pnpo (pyridoxamine 5'-phosphate oxidase): (Adult, RT-PCR) PMID:31616300
- rbm19 (RNA binding motif protein 19): (Pharyngula:Prim-5, RNA in situ) PMID:12874115; (Larval:Protruding-mouth, RNA in situ) PMID:12874115
- ccka (cholecystokinin a): (Adult, RT-PCR) PMID:22565667
- ssb (small RNA binding exonuclease protection factor La): (Hatching:Long-pec, RNA in situ)
- cfl1 (cofilin 1): (Larval:Day 5, RNA in situ); (Larval:Protruding-mouth, RNA in situ)
- robo2 (roundabout, axon guidance receptor, homolog 2 (Drosophila)): (Adult, RT-PCR) PMID:16625395
- nlgn2b (neuroligin 2b): (Adult, RT-PCR) PMID:20034102
- myo1b (myosin IB): (Larval:Protruding-mouth, RNA in situ) PMID:39636728
- raptor: (Larval:Protruding-mouth, RNA in situ) PMID:17222402; (Hatching:Long-pec, RNA in situ) PMID:17222402
- nfe2l2a (nfe2 like bZIP transcription factor 2a): (Adult, RT-PCR) PMID:31348603
- ace (angiotensin I converting enzyme (peptidyl-dipeptidase A) 1): (Larval:Day 5, RNA in situ)
- aldh1l1 (aldehyde dehydrogenase 1 family, member L1): (Larval:Protruding-mouth, RNA in situ) PMID:24747731; (Larval:Day 5, RNA in situ) PMID:24747731; 2 more
- cebpa (CCAAT enhancer binding protein alpha): (Larval:Protruding-mouth, RNA in situ) PMID:26181105
- scfd1 (sec1 family domain containing 1): (Larval:Day 4, RNA in situ) PMID:27851892; (Hatching:Long-pec, RNA in situ) PMID:27851892; 1 more
- fabp6 (fatty acid binding protein 6, ileal (gastrotropin)): (Larval:Days 7-13, RT-PCR) PMID:34301599
- pot1 (protection of telomeres 1 homolog): (Larval:Protruding-mouth, RNA in situ) PMID:35667242; (Pharyngula:Prim-5, RNA in situ) PMID:35667242; 1 more
- cat (catalase): (Adult, RT-PCR) PMID:31348603
- cdc26 (cell division cycle 26 homolog): (Larval:Protruding-mouth, RNA in situ) PMID:17141209
- rcl1 (RNA terminal phosphate cyclase-like 1): (Hatching:Long-pec, RNA in situ) PMID:34019640
- slc10a2 (solute carrier family 10 member 2): (Larval:Days 7-13, RT-PCR) PMID:34301599
- ifng1 (interferon gamma 1): (Adult, RNA in situ) PMID:29208761
- hnf1ba (HNF1 homeobox Ba): (Larval:Day 4, RNA in situ) PMID:16980612
- sumo2b (small ubiquitin like modifier 2b): (Larval:Protruding-mouth, RNA in situ) PMID:19704416
- fgfrl1a (fibroblast growth factor receptor like 1a): (Adult, RT-PCR) PMID:15652159; (Adult, northern) PMID:15652159
- nlgn1 (neuroligin 1): (Adult, RT-PCR) PMID:20034102
- papss2b (3'-phosphoadenosine 5'-phosphosulfate synthase 2b): (Larval:Day 5, RNA in situ)
- cdc16 (cell division cycle 16 homolog (S. cerevisiae)): (Larval:Protruding-mouth, RNA in situ) PMID:17141209
- acot18 (acyl-CoA thioesterase 18): (Larval:Day 6, RT-PCR) PMID:27655916
- tp53 (tumor protein p53): (Adult, RT-PCR) PMID:31348603
- cdk5rap3 (CDK5 regulatory subunit associated protein 3): (Larval:Protruding-mouth, RNA in situ) PMID:21523853
- sumo1 (small ubiquitin like modifier 1): (Larval:Protruding-mouth, RNA in situ) PMID:19704416
- fgf19 (fibroblast growth factor 19): (Larval:Days 7-13, RT-PCR) PMID:34301599
- slc71a1-2 (solute carrier family 71 member 1-2): (Hatching:Long-pec, RNA in situ) PMID:36124551; (Larval:Day 4, RNA in situ) PMID:36124551
- gamt (guanidinoacetate N-methyltransferase): (Adult, RT-PCR) PMID:20409172
- csf1b (colony stimulating factor 1b (macrophage)): (Adult, RT-PCR) PMID:31348603
- ptp4a3a (protein tyrosine phosphatase 4A3a): (Larval:Day 4, RNA in situ) PMID:26846972; (Hatching:Long-pec, RNA in situ) PMID:26846972
- mpx (myeloid-specific peroxidase): (Adult, RNA in situ) PMID:29208761
- mxe (myxovirus (influenza virus) resistance E): (Adult, RT-PCR) PMID:31348603
- ifng1r (interferon gamma related): (Adult, RNA in situ) PMID:29208761
- foxa1 (forkhead box A1): (Pharyngula:Prim-15, RNA in situ) PMID:18776143; (Hatching:Pec-fin, RNA in situ) PMID:20471496; 2 more
- rnpc3 (RNA-binding region (RNP1, RRM) containing 3): (Larval:Day 4, RNA in situ) PMID:24516132; (Larval:Day 5, RNA in situ) PMID:24516132
- dhx33 (DEAH-box helicase 33): (Hatching:Long-pec, RNA in situ) PMID:27601587; (Pharyngula:Prim-5, RNA in situ) PMID:27601587; 1 more
- wdr37 (WD repeat domain 37): (Larval:Protruding-mouth, RNA in situ) PMID:31327510; (Pharyngula:Prim-5, RNA in situ) PMID:31327510
- sod3b (superoxide dismutase 3, extracellular b): (Adult, RT-PCR) PMID:31348603
- arg1 (arginase 1): (Adult, RNA in situ) PMID:29208761
- cdh17 (cadherin 17, LI cadherin (liver-intestine)): (Adult, RT-PCR) PMID:12049763
- cdkn2 (cyclin dependent kinase inhibitor 2): (Adult, RT-PCR) PMID:31348603
- cdh6 (cadherin 6): (Pharyngula:Prim-5, RNA in situ) PMID:17294363; (Pharyngula:Prim-15, RNA in situ) PMID:17294363
- cdkn1bb (cyclin dependent kinase inhibitor 1Bb): (Adult, RT-PCR) PMID:31348603
- sumo3a (small ubiquitin like modifier 3a): (Larval:Protruding-mouth, RNA in situ) PMID:19704416
- elovl5 (ELOVL fatty acid elongase 5): (Larval:Day 6, RT-PCR) PMID:27655916
- nlgn4xb (neuroligin 4 X-linked b): (Adult, RT-PCR) PMID:20034102
